Organism: Caenorhabditis elegans
Source: WormBase anatomy annotations

Genes expressed here (4):
- egl-18 (Putative transcription factor egl-18): WBPaper00004833
- elt-6 (Transcription factor elt-6): WBPaper00004833
- hcp-3 (Histone H3-like centromeric protein hcp-3): uncertain, WBPaper00005281
- ten-1 (EGF-like domain-containing protein;Teneurin-1;Tox-GHH domain-containing protein): WBPaper00025239

Structure: ABprapapppa
embryonic cell
Identifier: WBbt:0005889
Parent terms: is a apoptotic cell; is a embryonic cell
